Organism: Mus musculus
Source: miEAA, GO Annotations indirect mature

microRNAs (22):
- mmu-miR-3473b
- mmu-miR-5125
- mmu-miR-129-2-3p
- mmu-miR-3083-5p
- mmu-miR-295-3p
- mmu-miR-129-1-3p
- mmu-miR-294-3p
- mmu-miR-150-5p
- mmu-miR-3110-5p
- mmu-miR-5127
- mmu-miR-3064-5p
- mmu-miR-291a-3p
- mmu-miR-302d-3p
- mmu-miR-301b-3p
- mmu-miR-1971
- mmu-miR-30e-5p
- mmu-miR-105
- mmu-miR-1981-5p
- mmu-miR-3085-3p
- mmu-miR-302a-3p
- mmu-miR-1896
- mmu-miR-302b-3p

microRNA set: positive regulation of mRNA processing (GO:0050685)
